Organism: Homo sapiens
Source: Orphanet rare diseases and associated genes

Associated genes (1):
- PCYT1A (phosphate cytidylyltransferase 1A, choline): disease-causing germline mutation(s) (loss of function), PMID:24387990 PMID:24387991

Disease: Spondylometaphyseal dysplasia-cone-rod dystrophy syndrome
Spondylometaphyseal dysplasia-cone-rod dystrophy syndrome is characterised by the association of spondylometaphyseal dysplasia (marked by platyspondyly, shortening of the tubular bones and progressive metaphyseal irregularity and cupping), with postnatal growth retardation and progressive visual impairment due to cone-rod dystrophy. So far, it has been described in eight individuals. Transmission appears to be autosomal recessive.
Identifier: ORPHA:85167
Parent terms: is a Spondylometaphyseal dysplasia; is a Rare disorder with progressive generalized retinal disorder as a major feature
